Compound: RILUZOLE
Species: Homo sapiens
Database: DGIdb

Targets (23):
- CYP1A2 (cytochrome P450 family 1 subfamily A member 2): DTC
- CYP3A4 (cytochrome P450 family 3 subfamily A member 4): DTC
- KCNH2 (potassium voltage-gated channel subfamily H member 2): blocker; GuideToPharmacology
- KCNK2 (potassium two pore domain channel subfamily K member 2): activator; GuideToPharmacology
- KCNK4 (potassium two pore domain channel subfamily K member 4): activator; GuideToPharmacology
- KCNN1 (potassium calcium-activated channel subfamily N member 1): activator; GuideToPharmacology
- KCNN3 (potassium calcium-activated channel subfamily N member 3): activator; GuideToPharmacology
- KCNN4 (potassium calcium-activated channel subfamily N member 4): activator; GuideToPharmacology
- NPC1 (NPC intracellular cholesterol transporter 1): DTC
- RAB9A (RAB9A, member RAS oncogene family): DTC
- SCN10A (sodium voltage-gated channel alpha subunit 10): blocker; ChEMBL
- SCN11A (sodium voltage-gated channel alpha subunit 11): blocker; ChEMBL, TTD
- SCN1A (sodium voltage-gated channel alpha subunit 1): blocker; ChEMBL
- SCN2A (sodium voltage-gated channel alpha subunit 2): blocker; ChEMBL
- SCN3A (sodium voltage-gated channel alpha subunit 3): blocker; ChEMBL
- SCN4A (sodium voltage-gated channel alpha subunit 4): blocker; ChEMBL
- SCN5A (sodium voltage-gated channel alpha subunit 5): blocker; ChEMBL, TdgClinicalTrial
- SCN7A (sodium voltage-gated channel alpha subunit 7): blocker; ChEMBL
- SCN8A (sodium voltage-gated channel alpha subunit 8): blocker; ChEMBL
- SCN9A (sodium voltage-gated channel alpha subunit 9): blocker; ChEMBL
- SLC7A11 (solute carrier family 7 member 11): TdgClinicalTrial
- TARDBP (TAR DNA binding protein): DTC
- TRPC5 (transient receptor potential cation channel subfamily C member 5): activator; GuideToPharmacology
